Organism: Danio rerio
Source: Gene Ontology annotations
Aspect: biological process
Evidence codes: IMP mutant phenotype

Genes annotated directly (1):
- cftr (CF transmembrane conductance regulator): acts upstream of or within, IMP PMID:20732993

Further genes annotated to more specific terms (4):
il6r, inpp5d, inppl1a, ripor2

GO term: regulation of neutrophil chemotaxis
Any process that modulates the frequency, rate, or extent of neutrophil chemotaxis. Neutrophil chemotaxis is the directed movement of a neutrophil cell, the most numerous polymorphonuclear leukocyte found in the blood, in response to an external stimulus, usually an infection or wounding.
Identifier: GO:0090022
Parent terms: is a regulation of granulocyte chemotaxis; is a regulation of neutrophil migration
Regulates: regulates neutrophil chemotaxis
Child terms with annotated genes: positive regulation of neutrophil chemotaxis (2); negative regulation of neutrophil chemotaxis (2)
